Gene list: GOCC_GLUTAMATERGIC_SYNAPSE
Species: Homo sapiens
Database: MSigDB 2026.2.Hs, GO cellular component
Description: glutamatergic synapse
Exact source: GO:0098978

Members (561):
ABHD17A, ABHD17B, ABHD17C, ABHD6, ABI3, ABL1, ABLIM3, ABR, ABTB3, ACAN, ACP4, ACTB, ACTBL2, ACTC1, ACTN1, ACTN2, ADAM10, ADAM23, ADCY1, ADGRA1, ADGRB3, ADGRL3, ADORA2A, ADORA2B, ADRA2A,
AGAP3, AGO2, AKAP9, AKT1, ALS2, AMOT, ANKS1B, ANO1, ANP32E, AP2A1, AP2B1, AP2M1, AP3D1, AP3M2, APOE, APPL1, ARC, ARF4, ARF6, ARFGEF2, ARHGAP22, ARHGAP32, ARHGAP33, ARHGAP39, ARHGAP44,
ARHGEF15, ARPC1A, ARPC2, ARPC5L, ARRB2, ASIC1, ATAD1, ATG16L1, ATG5, ATP2B1, ATP2B2, ATP2B3, ATP2B4, BAIAP2, BCAN, BCR, BDNF, BIN1, BRAF, BRINP1, BSN, BTBD9, C1QA, C1QB, C1QBP,
C1QC, C1QL1, C1QL2, C1QL3, C9orf72, CACNA1A, CACNB4, CACNG2, CACNG3, CACNG4, CACNG5, CACNG7, CACNG8, CADM1, CADPS, CADPS2, CALB1, CALR, CALY, CAMKV, CAP1, CARMIL3, CASKIN1, CASP3, CASR,
CBLN1, CBLN2, CBLN4, CDC42, CDH1, CDH10, CDH11, CDH6, CDH8, CDKL5, CFL1, CHD4, CHRM1, CLASP2, CLCN3, CLSTN2, CLTC, CNIH3, CNKSR2, CNNM2, CNR1, CNRIP1, CNTN1, CNTNAP1, CNTNAP2,
CORO1A, CORO1B, CPLX1, CPLX2, CPNE4, CPSF2, CPT1C, CRELD1, CRHR1, CRIPT, CRTAC1, CSMD2, CSPG5, CTBP1, CTNNB1, CTTN, CTTNBP2, CUL3, DAAM1, DAB1, DACT1, DAG1, DAPK1, DBNL, DGCR8,
DGKE, DGKI, DGKQ, DGKZ, DISC1, DIXDC1, DLG1, DLG2, DLG4, DLG5, DLGAP1, DLGAP2, DLGAP3, DLGAP4, DNAJB1, DOC2A, DOCK1, DOCK10, DOCK4, DPYSL5, DRD1, DRD2, DRD4, DROSHA, DRP2,
DSTN, DVL1, DVL3, DYNLL2, EEA1, EEF2, EEF2K, EFNB1, EFNB2, EFNB3, EFR3A, EGLN1, EHD1, EIF4A3, EIF4E, ELAVL1, ELMO1, ELMOD1, EPB41L3, EPHA4, EPHA7, EPHB1, EPHB2, EPS15, EPS8,
ERBB4, ERBIN, FAAH, FABP5, FAM107A, FAM81A, FARP1, FBXL20, FBXO2, FBXO45, FGF22, FILIP1, FLNA, FLOT1, FLOT2, FLRT2, FLRT3, FUS, FXR1, FYN, FZD3, FZD4, GABBR1, GABRD, GABRR1,
GHRL, GHSR, GIPC1, GIT1, GNAO1, GPC4, GPM6A, GRIA1, GRID1, GRID2, GRID2IP, GRIK1, GRIK2, GRIK3, GRIK4, GRIK5, GRIN2A, GRIN2C, GRIN2D, GRIN3A, GRIP2, GRIPAP1, GRM1, GRM2, GRM3,
GRM5, GRM7, GRN, GSG1L, GSK3B, GUCY1A1, GUCY1B1, HCN1, HIP1, HIP1R, HNRNPD, HOMER1, HOMER2, HPCA, HRAS, HTR2A, HTR4, ICAM5, IGF1, IGSF9, IL1RAP, IL1RAPL1, IL1RAPL2, INPP4A, IQSEC1,
ITGA3, ITGA5, ITGB1, ITGB3, ITPKA, ITSN1, JAK2, KCNA2, KCND2, KCNJ2, KCNJ8, KIF3B, KIFAP3, KPNA1, LAMA5, LATS1, LGI1, LIMK1, LIN7C, LPAR1, LPAR2, LRFN3, LRFN4, LRFN5, LRRC4,
LRRC4B, LRRC4C, LRRK2, LRRTM2, LRRTM3, LYN, LZTS1, MAP1B, MAP1LC3A, MAP2K1, MAPK3, MARK1, MDM2, MIB1, MLF2, MOB4, MYH10, MYO6, NAE1, NAPA, NAPB, NCDN, NCKIPSD, NEDD4, NEDD8,
NETO1, NETO2, NEURL1, NGEF, NLGN1, NLGN3, NLGN4X, NLGN4Y, NOS1AP, NOTCH1, NPTX1, NPTX2, NPTXR, NRG1, NRG3, NRGN, NRN1, NRP1, NRP2, NRXN1, NSG1, NSG2, NTN1, NTNG1, NTNG2,
NUDT3, NUMB, NUMBL, NXPH1, OGT, OPHN1, OSBPL2, P2RX1, P2RX6, P2RY1, PACSIN2, PAFAH1B1, PAK2, PCDH17, PCDH7, PCDH8, PCDH9, PCLO, PDE10A, PDXP, PFN1, PFN2, PGRMC2, PHF24, PI4K2A,
PIAS1, PIAS3, PIK3C3, PIN1, PIP5K1C, PJA2, PLAT, PLCB1, PLEKHA5, PLPPR4, PLXNA1, PLXNA4, PLXNB1, PLXNC1, PLXND1, PPFIA2, PPFIA3, PPM1H, PPP1CA, PPP1CC, PPP1R9B, PPP2R1B, PPP2R2A, PPP3CB, PPP3CC,
PPP3R1, PRAF2, PRICKLE1, PRKACA, PRKAR1A, PRKAR1B, PRKAR2B, PRKCI, PRKN, PRR7, PRRT1, PRRT2, PRSS12, PRUNE2, PSEN1, PTK2B, PTPN1, PTPRD, PTPRO, PTPRS, PUM2, PURA, RAB11A, RAB17, RAB4A,
RAB8A, RABAC1, RABEP1, RAC1, RAC3, RAP1A, RAP1B, RASGRF2, RELA, RGS14, RGS7, RGS7BP, RGS9, RHOA, RHOG, RIMBP2, RMDN3, RNF10, RPL22, RPS6KB1, RTN4, RTN4R, S1PR2, SACM1L, SARM1,
SCN10A, SEMA3A, SEMA3F, SEMA4B, SEMA4C, SEMA4F, SENP1, SH3GL1, SH3GL2, SH3GL3, SH3KBP1, SHANK1, SHISA6, SHISA9, SHROOM4, SIGMAR1, SIPA1L2, SIPA1L3, SLC12A5, SLC16A7, SLC17A5, SLC17A8, SLC1A2, SLC1A6, SLC30A3,
SLC4A8, SLC6A17, SLITRK1, SLITRK2, SLITRK4, SNAP25, SNX27, SNX6, SORCS3, SORT1, SOS1, SPARCL1, SPTB, SPTBN1, SPTBN2, SQSTM1, SRCIN1, SRGAP2, SRGAP2B, SRGAP2C, SRPX2, STAT3, STAU1, STAU2, STK38,
STRN4, STX1A, STX3, STX4, SUMO3, SV2A, SYN2, SYN3, SYNDIG1, SYNGAP1, SYNPO, SYT1, SYT10, SYT17, SYT4, TAFA4, TAMALIN, TANC1, TENM1, TENM2, TENM3, TENM4, TFRC, THY1, TMEM108,
TMEM240, TNIK, TNR, TPD52, TRAF6, TRIM47, TRIO, TSPOAP1, UBE2I, UBE2M, UBE3A, UBE3B, USP14, USP46, USP6, USP8, VANGL2, VAPB, VASP, VCP, VPS18, VPS26B, VPS35, VWC2, WASF3,
WASL, WDR1, WNT3A, WNT5A, WNT7A, YWHAH, YWHAZ, ZDHHC17, ZDHHC2, ZDHHC5, ZDHHC8
